chemotaxis to arachidonic acid (GO:0034670)
Rattus norvegicus, miEAA, GO Annotations indirect mature

microRNAs (1):
rno-miR-181a-5p
